# autosomal dominant nocturnal frontal lobe epilepsy

Organism: Homo sapiens
Source: GenCC gene-disease validity submissions

Genes (7):
- CABP4 (calcium binding protein 4): supportive (autosomal dominant, Orphanet) PMID:29108277
- CHRNA2 (cholinergic receptor nicotinic alpha 2 subunit): supportive (autosomal dominant, Orphanet) PMID:16826524 PMID:20301348
- CHRNA4 (cholinergic receptor nicotinic alpha 4 subunit): supportive (autosomal dominant, Orphanet) PMID:7550350 PMID:20301348
- CHRNB2 (cholinergic receptor nicotinic beta 2 subunit): supportive (autosomal dominant, Orphanet) PMID:11062464 PMID:20301348
- CRH (corticotropin releasing hormone): supportive (autosomal dominant, Orphanet) PMID:16222669 PMID:20301348
- DEPDC5 (DEP domain containing 5, GATOR1 subcomplex subunit): supportive (autosomal dominant, Orphanet) PMID:23542697 PMID:23542701
- KCNT1 (potassium sodium-activated channel subfamily T member 1): supportive (autosomal dominant, Orphanet) PMID:23086396

Identifier: MONDO:0020300
